# L-mimosine

Organism: Homo sapiens
Source: DSigDB
Evidence: ChEMBL activity

Targets (1):
- EHMT2 (euchromatic histone lysine methyltransferase 2): Potency 10000.0 nM
